# KDM4-IN-2

Organism: Homo sapiens
Source: Probes & Drugs

Targets (7):
- KDM6B (lysine demethylase 6B): biochemical pActivity 4.04
- KDM4B (lysine demethylase 4B): biochemical pActivity 7.21; cellular pActivity 6.63
- KDM3A (lysine demethylase 3A): biochemical pActivity 5.24
- KDM4A (lysine demethylase 4A): biochemical pActivity 7.1; cellular pActivity 5.33
- KDM2A (lysine demethylase 2A): biochemical pActivity 5.35
- KDM5B (lysine demethylase 5B): biochemical pActivity 7.72; cellular pActivity 5.14
- KDM5C (lysine demethylase 5C): biochemical pActivity 6.91
